# 'de novo' GMP biosynthetic process

Organism: Danio rerio
Source: Gene Ontology annotations
Aspect: biological process
Evidence codes: IMP mutant phenotype

The chemical reactions and pathways resulting in the formation of guanosine 5'-monophosphate (GMP) through an inosine 5'-monophosphate (IMP) intermediate.

Genes annotated directly (1):
- impdh1a (inosine monophosphate dehydrogenase 1a): acts upstream of or within, IMP PMID:34813793

Identifier: GO:0106387
Synonyms: 'de novo' guanosine 5'-monophosphate biosynthetic process
Parent terms: is a GMP biosynthetic process
